# PMC7299312-pgen.1008601.s013.xlsx-Up E2 NUP EndoI Endo IV-Unnamed 5

Organism: Homo sapiens
Source: Enrichr library Rummagene signatures
Set type: gene sets mined from supplementary tables of open-access papers
Resource: https://rummagene.com/

Labelled up (13):
ST6GALNAC2 AFF3 MAF AR ACSL1 LONRF2 SPARCL1 FMN1 SDK1 GREB1L TFRC LAMA3 MRGPRF

Study: PMC7299312
